# nephronophthisis-like nephropathy 2

Organism: Homo sapiens
Source: GenCC gene-disease validity submissions

Genes (1):
- SLC41A1 (solute carrier family 41 member 1): limited (unknown, Labcorp Genetics (formerly Invitae)) PMID:23661805; limited (autosomal recessive, PanelApp Australia) PMID:23661805

Identifier: MONDO:0859175
